# inviable following spore germination, single cell division, unequal chromosome segregation

Organism: Schizosaccharomyces pombe
Source: PomBase single-locus phenotype annotations

A phenotype in which a spore germinates to produce a cell that undergoes a single round of cell division during which chromosomes segregate unequally, and then dies.

Genes whose perturbation gives this phenotype (1):
- bir1 (survivin Bir1): bir1delta (deletion, microscopy) PMID:10571085

Identifier: FYPO:0003843
Synonyms: inviable germinated spore, single cell division, unequal chromosome segregation; lethal; following spore germination, single cell division, unequal chromosome segregation
Parent terms: is a abnormal mitotic sister chromatid segregation; is a inviable after spore germination, single cell division
